Organism: Homo sapiens
Source: Enrichr library Rummagene signatures
Set type: gene sets mined from supplementary tables of open-access papers
Resource: https://rummagene.com/

Labelled down (1694):
H4C4 FRS2 CAP2 TLE1 KTI12 DDX47 TFAP2E DUT DIXDC1 H2BC10 DUS4L PRSS27 DAB1 YIPF3 PLG CYP4F12 TOMM40 PGP ECT2 SNRPD1 PSMD5 RPUSD4 TLE7 CYP2U1 PSMC2
B3GAT2 MRE11 HORMAD2 MBTD1 AADACL2 RANBP2 PIWIL1 IP6K2 TIMM50 DDX51 RIOK2 ADGRE2 LSG1 PIGB UGT2B17 SLC2A3 ZNF764 RUSC1 TRIML1 CCNB2 H2BC21 TOP2A WNK4 EIF2D PLEC
RFT1 SDHAF2 POP4 NAPG FOXRED1 SLC2A1 AKT3 SLC25A18 CRBN GSTO2 LMBRD2 SLC17A2 SLC17A4 TAOK2 EIF4A1 PLEKHA8P1 CKMT1A CYP2D6 COMMD3-BMI1 DNM3 DIMT1 CDC25C NAA10 CYP2W1 ZNHIT1
ZNF735 RPUSD3 CDC20B SP9 CDC25B LSM14A KLC4 NCBP2 BLM YWHAG NKAP ERI3 RAN TBP PIWIL2 DDX39A MMGT1 KLF12 UAP1L1 SNRPB HNRNPL SOX11 DONSON RPS6KA2 FARSB
CCDC85B NUDT21 CYP27A1 ABHD17A SLC2A2 ZNF329 ADAD1 ABCC10 XKR9 ZNF324 IFRD1 H1-0 TOMM20 SMARCD3 ZNF239 BUD23 TMED1 TUT4 FANCD2 SFN PDIA6 ADGRL3 NAT10 IHH GPR142
UGT1A9 PTRH2 NASP ZNF506 OTUD6B ADAD2 FUBP1 NAF1 PUSL1 OTUD6A ADGRG6 GSPT2 STRN4 MEX3D PPP2R5E CYP2A13 H2BC8 WDR5B DPF3 RBFOX2 PPP6C CRYAA GEMIN2 HSBP1 SETSIP
EMC9 EAPP CNPPD1 LRR1 AKR1D1 ATG12 G3BP2 ZFP37 COX15 CYP2E1 KLF7 UGT1A4 TFDP1 PCID2 GINS2 NFYB SEPTIN6 ZNF836 CDK5 MAN1A1 H4C2 GMEB1 PPP1R8 EIF3H TRMT112
SLC2A14 RECQL5 TMEM144 GTF2A1L INPP5K CBR4 MAN1C1 KMT5C CWF19L1 ERN2 CAB39L RRM2 TDP2 STX18 PTCD3 GINS3 CNOT9 CLEC3A HOOK3 ARIH1 OGFOD1 TRAPPC3 ARIH2 XKR8 PPM1E
WDR5 AURKC TAMALIN CTTNBP2NL TBPL2 SPOP H1-6 UGT1A1 RFC3 ZC3H6 PPIE ANAPC2 KRR1 SLC39A2 RAB33B PSMB1 SLC39A3 ALG1 OTUB2 UQCRC2 CYP2S1 NUDT14 ZNF275 CYP2R1 CCNL1
FES DPH2 PPP2R3C AK6 ABCC5 RAD54L NDC1 RUSC2 TAF5 XKR5 BEST2 RBAK ZCCHC9 DUSP7 TAF10 GTPBP6 UGT2B7 YWHAB GNPNAT1 INTS7 SLBP ADARB1 SMC5 LRPPRC SET
BUD31 USP14 MAPRE2 EIF1AD MTERF3 NMT1 SRRT CASP2 UGT1A3 PCED1B EOMES MAD2L1 CYP4F3 H3-5 HSP90B1 GSTO1 TRUB1 SGK2 GFPT1 CYP4B1 TSPAN5 SS18 SLC25A24 LRP1 CCT6A
GTF2A1 ZNF146 GTF2H2C_2 TBXAS1 SNRPN SDHA ABHD4 CCDC85A NMT2 THUMPD1 DDX4 BLOC1S2 POLR3C DAP3 RBM4 RORB CCNQ NUP54 SLC41A1 H2BC13 PYM1 WRN CPEB4 POGZ MEAK7
GPN2 PMP2 TPSG1 H1-4 C8orf44-SGK3 ABCG8 TNPO2 ZNF628 PRDM7 RPL37 ZBTB14 CDX4 LRP10 SETMAR LIG4 CASP8 CCT3 EIF5AL1 TLE5 MEP1B ABI2 PRSS41 URB1 ZNF335 SLC29A2
NCBP2L DOT1L INPP5J GPR139 INCENP ARHGAP8 AADACL4 UTP15 PPME1 COPS5 PYCR3 AKR1B10 SLC39A7 UGT3A2 DGAT2L6 CYP2A7 RMDN3 EXTL1 CLEC3B MRPL38 CKMT2 REXO5 ADAT3 MSH2 CUL4A
GSKIP PPP2R5C GNAO1 CCT6B RORC TP53BP2 KLC2 BEST3 SLC29A1 CCNL2 ABCC8 SPSB1 PUM2 ZBED6 PBK ALG10 PIWIL4 WBP11 VPS37D GARS1 PPP2R5A RFC5 MOGAT2 MAPK1 ZCCHC4
RBFOX1 CYP4A11 ANP32CP USP12 PSMD3 UCK2 FIP1L1 DUSP9 MAN1A2 ATXN3 BTBD9 HGH1 PRSS3 CHADL ZBTB7B ADGRL1 DUSP11 NIFK BMI1 CLP1 RUVBL2 FABP3 PHAX CYP2D7 SSU72
ZBTB7C GPALPP1 FBXW9 LEO1 HSP90AB1 TBC1D20 PSMD4 MTO1 PRPF38A PRSS36 CYP2C19 MCOLN1 TSPYL1 MORC2 MIER3 EIF5A KIF23 YWHAH HIRA UGT1A10 ALG10B SRSF6 ASIC1 ZNF12 ZNF25
ILF2 RFC2 MAT1A POLR3F UGT2A1 YBX1 GNAZ TAOK3 SLC25A4 RAD1 ZBTB7A YBX2 H3C15 MIB1 LRP1B RPS6KB1 BUB1B ZNF182 NSUN2 SART3 TARBP1 EIF4E1B ASF1B TARDBP SPPL2B
ANKRD13C CCDC136 MTPAP RNF19A PI4K2A PRRC1 RNF40 SLC35F3 EFR3A MAT2A SOX18 ADGRE5 HSH2D RBM11 TBX5 MORC1 NEMP2 KSR2 KLF3 GET4 PGM3 TLE3 TAF5L SMYD3 USP46
RAD21L1 SLC35D3 ADGRL4 PMPCB EVPL PCGF2 HBS1L MEP1A HDGFL3 FER SH2D4A UGDH CTU1 GPS1 FABP5 ZFP1 ARHGAP1 CDC25A ACP2 RBM6 WDR48 MAP4K1 CLPTM1L TXNL1 UCK1
SMU1 CDC5L WDR74 PUS7 KAT8 SMARCB1 DGAT2 NIP7 HSP90B2P CNOT2 RBP2 AP1M2 C1QTNF7 PLK3 SLC2A9 WDR18 TCP1 RPS6KA1 WDR35 TFAP2D UMPS TMX3 CYP2J2 DDX1 SLC17A7
ABHD17C ABCG2 RBM14 H2AC8 MCU SH3BP1 HLTF METTL17 POLK SLX1B ADGRG5 SOX4 SRSF5 ZNF486 MORF4L1 HSPB6 CERT1 NPLOC4 CTTNBP2 ADGRL2 EZH2 GPHRA CIRBP CAMKMT UFSP2
FABP12 KLF2 CCNK SPSB4 MCUB FRMPD2 GBE1 HDGFL2 ENOPH1 ALG1L2 CPEB1 SERINC5 AKT1 ABCG4 SLC17A6 L3MBTL4 PCGF5 ZMYND11 MRPL40 SEPTIN1 MCM5 TATDN2 CYP2F2P NAA35 PIK3CG
RRAGD CASP5 DHH KBTBD4 PIK3CD SOX17 CHPF SPSB2 SOX7 TRMT6 H1-5 H2AC7 TATDN1 NUMB THOC3 RBM7 CRNKL1 ACP3 MED6 FBXO45 SPAG6 RBM12B CDX2 HOOK2 CEP97
TFG UBXN6 TOP2B ZNF267 ACTL6B C1QBP ZNF579 C1D RPL11 TIPIN FEZ2 TUT1 HSD17B8 PMM1 KIF4A EID3 KAT6B FABP5P3 MCPH1 DDC TSPYL4 SRSF11 SLC2A7 PSMA4 DCAF13
OSGEPL1 CYP4V2 TATDN3 RBPJL IPO13 H2BC11 ANP32B NUP43 CPEB2 RFC1 ZBTB11 TUT7 ALG9 C1QTNF9B ATP5F1A TCEA1 ABCC12 FEZ1 SETDB1 H4C1 SLC25A23 ALG12 UGT3A1 PPL KAT6A
SLC16A11 POLR3G ADCK5 ROGDI EIF2B1 SLC39A9 DTL PRSS33 PFKFB3 ELP2 PLK1 MAPK3 SUPV3L1 HOOK1 CEBPE NDC80 DVL3 H2BC7 AADAC UCHL5 PTPN22 C1QTNF9 PAK4 SEPTIN8 PRSS53
TMEM39A SEPTIN5 ZFP57 COL6A1 ABHD16B CPSF4L MARCO TBX19 UFD1 SREK1 GPAM TMEM98 ACSS3 PTCHD3 ZNF679 DCTN4 TAFAZZIN TANGO6 ARHGAP4 CENPA NUMBL TBCK RBP7 MARCHF2 SLC41A3
DSP ICMT ADGRG4 CCNA1 JUP CMTR2 GPAT2 ABCC2 SLC16A6 RPS6KA6 DVL1 RPF2 SLC41A2 PQBP1 PPP2R5D MIGA2 KMT5B PDXP ABI1 CSTF1 KHDRBS2 PRDX4 RBL1 ANAPC7 ABCG1
IK TAF9 DNM2 SLC16A12 LENG8 RBL2 AWAT2 SEPTIN4 CPSF4 SLC16A9 MPST NCSTN SHQ1 B3GALNT2 PRSS8 PRSS2 ABI3 KSR1 PSMD11 INPP5F TTF2 SS18L1 CPTP NFYC ZNF841
RAD9A BBS1 BUB1 MEX3B ACTL6A PLEKHA3 BCL2L1 CRABP1 DPF1 UGT2B11 TFDP3 H3-3A ADO HYCC1 SLC25A36 GNAT2 SERINC2 METTL16 INPP5B MRPL12 SSR2 ZWILCH RPL23A ZC3HC1 SRGAP2
SLC25A5 ECHDC3 FRMPD2B QTGAL GNAI3 SPPL2A PRDM5 MAP1A GAPDHS PXMP2 PUS7L H2BC18 ANKDD1B HAT1 CKB TRPT1 FUBP3 RGP1 BCORL1 ST7 CHAF1B FEN1 WAPL EXT1 TSPYL2
TFIP11 DDX39B CTNS TFAP2A KIFC1 EXOSC6 LIN54 DBH SMARCD2 UGT2B28 SHLD3 NPRL3 MEX3C INPP5E KLRB1 RBM42 NCOA5 TSPAN14 DCP1A CHPF2 REPIN1 PANK3 PUS3 CYP4F11 HDAC3
NADSYN1 RNF19B MRPS14 SLMAP DPP3 PSMD6 RBM12 SF3B3 MRPS10 EXOSC9 RBM3 OTOL1 BTBD19 EIF4E ORC1 FRA10AC1 MIER2 RRM1 ASIC2 NUP133 PREB GOT2 H1-2 PSMC6 TAF9B
PARN EXOSC8 TLE4 CRABP2 SYNE2 PFN4 IP6K1 KHDRBS3 DPF2 ADGRG2 KLC3 ZNF48 ATPAF2 H4C16 KAT7 H4C5 TTC5 H2BC1 SEPTIN11 MIER1 TDP1 MRPL39 CASP9 KLC1 EXO1
GPAA1 ZNF606 NUF2 SLC29A3 NMNAT3 EFR3B TMEM209 MAP4K2 PTPN20 TSPYL6 EIF3CL PKMYT1 KDM1A BORCS5 ZNF668 SOX12 PRDX1 ABCC6 RANBP3 QKI SNX12 ANKDD1A CASP4 GOT1 FRS3
PNLDC1 UGT1A6 SFTPD CDC23 SAC3D1 POLDIP2 UBA3 TBR1 ORC2 KAT5 MRPL47 SLC25A33 APEX2 UTP11 ORC5 OSTF1 GPHRB ERCC4 RPS6KA3 AKT2 SFSWAP PPP4R2 RRAGC H3C14 INTS11
NPRL2 CLEC2L SMC1B USP29 WDR1 H2BC6 UAP1 ZMYND8 SLF1 YBX3 CYP4F22 RBM5 CCNC PMM2 AWAT1 DNM1L ADAR KHSRP ELP4 SNX3 CTNNB1 CLYBL CUL5 MAPRE1 SKP2
ACSS1 MORC4 GYS1 GTF2B FILIP1 TMEM201 EGF MON1A MRPL3 FICD DEF8 DST ZW10 SRBD1 SH2D2A NKAPL MIGA1 PLEKHA8 PRSS1 SMARCAL1 RCOR1 HDAC8 WRAP53 MELK PRIM1
H3C2 WDR55 GTF2H2C TPSAB1 RBFOX3 NEMP1 UGT1A7 WNT9B WDR45 SUCLG2 SLC25A22 MAN1B1 PSMC3 HDGFL1 OTUB1 WNK1 ANKRD27 TMEM39B LIG3 SRGAP3 EXT2 UFSP1 MTRF1L HNRNPK VPS37A
EXOSC4 RAD54B SLC25A39 CTNNBL1 NMNAT1 SLC35D1 ADCK1 B3GAT1 CYP3A5 MITD1 MED7 PFKFB1 NOP56 H3C13 UGT1A8 CASP14 ERN1 UNG SLC16A14 HYLS1 PIK3CA CHEK2 HEMK2 TBCB PLRG1
SMYD1 KLF8 HYCC2 UBE2I CYP2C9 OSGEP HDAC2 SLC17A8 GPN1 TCEA2 ZNF770 ZNF382 PARG CYP2B6 ZNF585A APEX1 PANK4 UGT1A5 LUZP1 MAP4K3 PIP4P2 PSME3IP1 H2AC21 NOL10 AKR1B1
PUM1 DTWD1 NCAPG2 SNAPC3 CNOT6L CYP4F2 SGK3 RFC4 UBXN1 SLC16A13 CDK18 DCP1B SEPTIN2 PTDSS1 CHEK1 H4C11 FAM91A1 ZC3H4 ASF1A C1QTNF2 TUBG2 KIFC3 DR1 SHH MEX3A
HDGF TPP2 PPP2R5B SFMBT2 RBBP4 ACSL3 PTPN18 MLEC MORF4L2 PSIP1 VPS33A DUSP6 WNT9A RAD21 PARP2 ABHD16A ZNF696 CDKN1B PPP4C DDX10 SARS1 RORA ZNF248 L3MBTL2 B4GALT5
ZFP36L1 TOMM20L SNRPC CLSPN CASP7 CDC40 H1-3 H4C3 ZNF689 MTRF1 IFRD2 BIRC5 EZH1 VPS37B BEST1 H4C12 CYP2C18 KATNAL1 CDC16 PCGF3 TMPRSS9 EXOSC2 SPAST ABHD17B TTLL5
FARSA YWHAZ FABP7 CDK4 MOGAT1 SFMBT1 MSH6 COLQ GAPDH DHPS H1-1 PSEN2 NAA25 KLF13 SNX18 BRD3 PRPF19 CRKL CCNT1 CCNE2 GLUL SRFBP1 UGT2B10 EIF2B4 EXOC7
TMEM53 ALG11 TUBG1 FABP4 TUBD1 UBR7 PSMB4 SETDB2 MRPL19 MCM3 TSPAN33 EIPR1 FILIP1L ING2 PMS2 OCRL TESMIN VCP ZNF775 CYP4A22 GNAI2 CKM PI4K2B SPRTN SLC35D2
GNAT3 ACSL4 WASHC3 MAPRE3 JMJD6 PAF1 TOE1 FZR1 SLC2A5 SS18L2 AAR2 ABCC9 PTDSS2 PTPRR RRM2B KIF4B GAS2L2 RNF212 CXXC1 TENT2 PRDX2 SNURF MORC3 AURKB NSUN5P2
TRMT11 HSP90AB3P PIGA ASTL PRDM9 ABCF3 CCDC93 DROSHA AKAP17BP GLRX3 CYP24A1 UGT2A3 MIB2 AP1M1 PLAA MTX1 WDR4 SUCLA2 SUGT1 SSRP1 PCNA XKR6 GLTPD2 SLC49A4 G3BP1
SP2 SARS2 TRAPPC3L CEBPD FLI1 ARHGAP44 NOC4L XPNPEP2 H2BC26 SH2D4B TFB1M EIF3G SLC17A5 MPHOSPH8 RBPJ SERINC3 SEPTIN7 PGAM5 H2BW1 PSMD1 CCDC85C NPHP3 IMMT PMS1 IGHMBP2
KLRG1 GTF2F2 CDC6 ACSL5 BCOR DCST2 ZNF334 SPPL2C GAS2L1 TSR1 ZNF585B LDLRAD3 TSFM L3MBTL1 MCOLN2 VPS33B PTCHD1 STX11 NMNAT2 PRSS22 METTL1 PRDX6 ZNF722 SH2D7 SORL1
SPOPL SGK1 SLC17A3 PRCC NUDT19 HSP90AA4P LSM14B AKR1A1 CDX1 FLVCR2 POLD3 BRIP1 ZFP36L2 STX19 PSEN1 UGT2B4 GLCE HNRNPLL IWS1 PUS1 HINFP RB1 PANK2 SMYD2 POLR3GL
DSCC1 RBP1 SLC71A2 DCLRE1B EIF3M ADGRD1 UBC RANBP1 H2BC4 ZBED4 TNPO1 ADARB2 LRRC47 XPA ZNF180 B3GAT3 UBB DNAJC14 STRN CYP4X1 UGT2B15 ZRANB3 CEP350 DMAP1 ANAPC5
SERINC1 FIGNL1 SEPTIN14 KLF9 POLD1 RCL1 AKAP17A SEPTIN10 ZNF880 WNT11 UBD PAK5 ACSS2 SNU13 PPM1F NARS2 ZC3H8 UQCRC1 CYP2A6 ATAD2 PTPN13 ZNF622 RACGAP1 QTRT2 TFAP2B
ZNF280B RAB33A SLX1A CDK2 CYTIP ING4 PTPN7 GTF3C5 PSMD2 RECQL RBM14-RBM4 GYS2 ATG7 SAP18 BRF1 RAD17 ZNF280D OTUD5 RANBP3L BRDT SNRPB2 SNX9 H2AC20 CCNA2 RMI1
PIGM KLF6 E4F1 ZNF319 SRGAP1 SLC25A31 LIN9 ETF1 MON1B WDR11 TRIL ARMC1 PFKFB2 PPP1R13B VPS35L WDR45B PA2G4 UGP2 MRPS16 TBX21 MCM7 GNAI1 BYSL ZFP36 SLC25A40
DAB2 RCOR3 RNF146 LIG1 SKIC8 GTF2A2 CLMN UGT8 PDE12 KLF16 FLVCR1 TOMM40L ZNF648 VPS37C YARS2 CISD3 PCGF6 MLST8 SLC39A1 CDK1 SLC2A4 DVL2 TSPAN17 PRSS48 EMC8
LRP3 FAN1 CCDC25 TRIM71 NUP85 SLC25A41 PSMA8 RBBP5 ANP32D EED HSPB3 B3GALT6 TMED5 SLC16A4 RBM17 XKR4 NARS1 CYP3A43 TRAF3IP3 PCED1A ZNF260 CPEB3 SLC44A5 MGA ZNF605
FABP9 RGS1 PTPN5 MAP4K5 PTPN12 DPH6 PCGF1 PHF14 UTP18 KHDRBS1 PIP4P1 AADACL3 MARCHF3 PTCHD4 SLC35F4 CRK EIF4A2 FRG1 DESI2 CNOT6 RPP30 CRYAB ERAL1 PRDM11 EPPK1
TRAPPC13 ANP32E MAP1B ESS2 ADIPOQ QTRT1 CCNB3 STX5 EIF3C ARHGAP17 PFKFB4 ZNF280C TTC4 SERINC4 H2BC5 TRIP13 PLK2 H2AX ATE1 HSPB2 SLC39A11 NUDC MOXD1 SEH1L PRSS3P2
CDC27 SNX33 CDC45 ATAD2B FIZ1 NFYA TSPYL5 PPP1R13L DNAJC9 UPRT NUDCD1 H4C14 ING1 TTLL4 PIK3CB GTF2H2 PRSS50 MCOLN3 USP39 PSMC4 SLC17A1 ATP5PB EIF5A2 ADGRG1 CLPTM1
RPA2 RNF212B H2AC25 CCNB1 SNRPA KATNA1 CCNT2 HSP90AA1 CAB39 MTX3 BRD2 ARL14EPL DDX6 H4C13 ACSL1 CCNE1 HDAC1 MVD KLF5 UCKL1 CASP3 TPSB2 STK36 CDK5RAP1 DDX43
CDK6 POLA2 NOL9 BORCS6 MAPK7 NSUN5 DCLRE1A PEX14 SLC25A25 WWOX ABCC3 BARD1 PRSS38 MAP1S TCEA3 HCCS ACSL6 AKR1B15 GEN1 RAD9B RBM4B BRD4 SLC44A2 SLC49A3 LRP12
TBC1D5 CNTD1 TCEANC KARS1 SLC44A4 EIF3K SYNE1 ZFP64 CDK17 RUVBL1 HSPB8 H4C9 PRSS21 DKC1 H4C8 SLC35F5 ZNF467 LDLRAP1 H4C15 PIGV PSMD13 GNAT1 MTG1 IP6K3 RMDN2
MCM6 VPS51 POLH HSPB1 RPAP1 TAOK1 AURKA ZNF324B H2AJ RBM10 TFDP2 POLR2C WDR46 XPNPEP1 H4C6 CAP1 TFAP2C GYG1 ADGRG3 RPA1 SNAPC1 TST ANP32A HORMAD1 XKR7
SYS1 VBP1 STRN3 KLF1 DDI1 PSMC5 ANKMY2 RAE1 CDC20 RNF20 CUL4B ANAPC10 RBBP7 DVL1P1 RCOR2 SKP1 NCEH1 DDI2 NDUFS2 WDR82 PSMD8 CKMT1B ST7L ACP4 CASP1
GFPT2 SLC71A1 KLF4 UTP25 DNM1 EIF2S1 ELP3 SRSF4 ABCC1 PANK1 ABHD5 GSPT1 NDUFAF7 CYP2F1 SMARCD1 PPIL2 VMO1 CDK16 POLR2E NCLN H2AC4 ZDHHC6 TLE2 CDKAL1 DNA2
NDUFAF6 PSMA7 RPS6KB2 YWHAQ SNIP1 MACF1 UGT2A2 COX11 FEV ADGRE1 H2AC12 TLE6 GMEB2 UBA2 SACM1L PRDX3 FDPS ABCC4 GPN3

Gene list: PMC9649607-ACEL-21-e13716-s005.xlsx-S4D Htp3 DOWN-Unnamed 28
Study: PMC9649607
